TMSB4XP8 (Homo sapiens): relations recorded in curated interaction databases

TMSB4XP8 interacts with ELAVL1 (BioGRID) [PMID 19322201].